EGR1 (early growth response 1)
Homo sapiens, ChEA3 tissue library, other lower GI

Content: genes co-expressed with the factor in samples of this tissue

Co-expressed genes (300):
FOSB, JUNB, ZFP36, NR4A1, DUSP1, JUN, JUND, FOS, ATF3, BTG2, KLF2, RP11-761N21.2, CSRNP1, PPP1R15A, KLF4, C11orf96, CCN1, MAS1L, PER1, RP11-96J15.1, CPA3, CH507-42P11.8, CTSG, GEM, SEMA3B,
DEFA5, LMNA, DPT, TPSAB1, HDC, HRH3, SOCS3, TPSB2, ARHGAP4, RP4-641G12.4, IRF1, AC255361.1, CEBPD, APOLD1, ITIH5, KDM6B, TRIB1, CCL21, PLA2G2A, ADAMTS14, MIDN, NR4A3, CD74, BCL3, DEFA6,
PLXNB3, CSF1, DPEP1, IER2, SOX10, PRIMA1, DUSP5, KDM5D, DUSP8, EGR2, NR4A2, AQP1, RTP5, HES4, RP11-641D5.1, PLCB2, DNASE1, DNM1P28, RHOB, CEBPB, ATOH1, NFKBIA, PIM1, EEF1DP5, CSF1R,
NFKB2, MAP3K14, MAFK, TNK2, AC234582.2, EFHD2, CMA1, RGS1, TDRD10, MCF2L, IRF8, ACE, KCNQ4, BHLHE40, CYCSP39, EIF4HP1, PPP1R10, HLA-DPA1, TBC1D3K, IL32, ADCYAP1, RALGDS, SLC34A3, HBEGF, AOC3,
SLC18A3, IQCJ-SCHIP1, TMEM176B, CCN2, ZC3H3, TMC8, IRF2BPL, C1QC, RLBP1, UBA7, ABHD17A, FCER2, RP11-72I8.2, NFASC, CD209, TMEM176A, GATA1, RCAN1, GPR31, C7, NPAS4, RPL30P4, C1QA, VSIR, SIPA1,
MICALL2, SLCO2B1, NAALADL1, EGR3, SLC8A2, IL10RA, CPO, HOXC6, DDX3Y, DGKZ, URAD, CXCL2, GPR17, SLC12A7, HLA-C, GRK2, HOXC8, CNGA3, METRNL, TTC24, ACHE, PDLIM3, PECAM1, SMYD1, TNFAIP3,
TAMALIN, PGLYRP4, GUCA2A, FCGRT, TNFRSF14, MAPK3, TUBB2A, NGFR, TLR12P, HMX3, TSPAN11, NKX2-3, CCL11, ACKR3, STAB1, EHBP1L1, TNXB, PLP1, ITPKB, VEGFD, SLC23A1, C1QB, DEFA4, FAM193B, NLRP6,
MICAL3, SIK1, CLEC10A, ITGA7, HLA-DRB1, MCAM, SLC29A1, ANO7, HMCN2, SFXN3, PPIAP9, SYNPO, CCL2, GSDMD, RARA, HLA-E, YBX2, TNFRSF1A, REG3A, HELZ2, CDC42EP5, MRGPRD, MAN2B1, ZFP36L2, TPCN1,
RNF112, GADD45B, RTL3, KRT1, PMP22, TPSD1, RASA4, NLRP1, PRODH, CMIP, DCANP1, SHBG, LILRB5, TPPP, PKD1P1, IL4R, IGHD, NGB, ASB2, HMX1, CHAT, LDHAP4, ACOT7, ADGRB1, CBX7,
ALDOB, SLC25A47P1, SPEG, GNA11, CORO7, C1QTNF3, CES5A, LENG8, SLC7A9, MEOX1, ADH1B, WNT9A, FHL1, NPEPL1, PDGFB, SERPINB1, PLN, TMIE, ERF, GALR2, SSTR4, CEBPE, LTA, AKAP17A, LINGO3,
LRCH4, SIGLEC1, DAZAP1, FOXF1, HSPB8, ANO9, MMP19, TRIP10, DEF6, FUT3, TLX2, MYO18A, PPP1R12C, CST3, WNK2, GPA33, ICAM1, AMN, ULK3, TINAGL1, RASAL3, MUC3A, EGLN1P1, ADAMDEC1, MIDEAS,
PRG3, MYH11, MUC2, RBPMS2, TCEAL6, NPPC, REXO1, CSRP1, ARHGAP27, FLT4, TSPAN18, ZSCAN18, TBX1, SLC22A23, FBRS, CASQ2, AMDHD2, CD34, CYP27A1, RASSF5, H1-10, CCDC69, CAMK2G, ZMIZ2, SLC6A4
